MALAOXON
Homo sapiens, DSigDB

Evidence: PubChem bioassay activity

Targets (2):
- ALDH1A1 (aldehyde dehydrogenase 1 family member A1): Potency 11.2202 uM
- NFE2L2 (NFE2 like bZIP transcription factor 2): Ratio Potency (uM) 13.6854 uM; Potency 42.1632 uM
